Organism: Homo sapiens
Source: miEAA, NPInter mature

microRNAs (9):
hsa-miR-1249-3p, hsa-miR-1251-5p, hsa-miR-1291, hsa-miR-146b-3p, hsa-miR-18a-3p, hsa-miR-3157-5p, hsa-miR-493-5p, hsa-miR-596, hsa-miR-874-3p

microRNA set: S100A13
